# regulation of small GTPase mediated signal transduction (GO:0051056)

Organism: Homo sapiens
Source: miEAA, GO Annotations indirect mature

microRNAs (1076):
hsa-let-7a-2-3p, hsa-let-7a-5p, hsa-let-7b-5p, hsa-let-7c-5p, hsa-let-7d-5p, hsa-let-7e-5p, hsa-let-7g-3p, hsa-miR-1-3p, hsa-miR-100-5p, hsa-miR-101-3p, hsa-miR-103a-3p, hsa-miR-106a-3p, hsa-miR-106a-5p, hsa-miR-106b-5p, hsa-miR-107, hsa-miR-10a-5p, hsa-miR-10b-3p, hsa-miR-10b-5p, hsa-miR-1178-5p, hsa-miR-1179, hsa-miR-1180-5p, hsa-miR-1183, hsa-miR-1197, hsa-miR-1199-3p, hsa-miR-1205,
hsa-miR-1207-3p, hsa-miR-122-3p, hsa-miR-122-5p, hsa-miR-1225-3p, hsa-miR-1226-3p, hsa-miR-1226-5p, hsa-miR-1227-5p, hsa-miR-1228-3p, hsa-miR-122b-3p, hsa-miR-122b-5p, hsa-miR-1231, hsa-miR-1233-5p, hsa-miR-1234-3p, hsa-miR-1237-5p, hsa-miR-1238-3p, hsa-miR-124-3p, hsa-miR-1245b-3p, hsa-miR-1246, hsa-miR-1247-3p, hsa-miR-1249-5p, hsa-miR-1250-3p, hsa-miR-1252-5p, hsa-miR-1253, hsa-miR-1255b-2-3p, hsa-miR-125a-5p,
hsa-miR-125b-2-3p, hsa-miR-125b-5p, hsa-miR-126-3p, hsa-miR-1265, hsa-miR-1266-3p, hsa-miR-1266-5p, hsa-miR-1267, hsa-miR-1273h-5p, hsa-miR-1277-5p, hsa-miR-128-1-5p, hsa-miR-128-2-5p, hsa-miR-128-3p, hsa-miR-1281, hsa-miR-1283, hsa-miR-1287-3p, hsa-miR-1288-5p, hsa-miR-129-5p, hsa-miR-1291, hsa-miR-1293, hsa-miR-1295b-5p, hsa-miR-1298-3p, hsa-miR-1301-3p, hsa-miR-1301-5p, hsa-miR-1304-3p, hsa-miR-1304-5p,
hsa-miR-1307-3p, hsa-miR-130a-3p, hsa-miR-130a-5p, hsa-miR-130b-3p, hsa-miR-130b-5p, hsa-miR-132-3p, hsa-miR-1321, hsa-miR-1324, hsa-miR-133a-5p, hsa-miR-134-5p, hsa-miR-1343-5p, hsa-miR-136-5p, hsa-miR-138-1-3p, hsa-miR-138-2-3p, hsa-miR-138-5p, hsa-miR-139-5p, hsa-miR-140-3p, hsa-miR-141-3p, hsa-miR-141-5p, hsa-miR-142-3p, hsa-miR-142-5p, hsa-miR-143-5p, hsa-miR-145-5p, hsa-miR-146a-5p, hsa-miR-146b-5p,
hsa-miR-147a, hsa-miR-148a-3p, hsa-miR-148a-5p, hsa-miR-148b-3p, hsa-miR-149-3p, hsa-miR-149-5p, hsa-miR-150-5p, hsa-miR-152-3p, hsa-miR-153-5p, hsa-miR-154-5p, hsa-miR-155-5p, hsa-miR-15a-3p, hsa-miR-15a-5p, hsa-miR-15b-3p, hsa-miR-15b-5p, hsa-miR-16-5p, hsa-miR-17-5p, hsa-miR-181a-5p, hsa-miR-181b-5p, hsa-miR-181c-5p, hsa-miR-181d-5p, hsa-miR-182-5p, hsa-miR-1825, hsa-miR-1827, hsa-miR-183-3p,
hsa-miR-183-5p, hsa-miR-185-3p, hsa-miR-185-5p, hsa-miR-186-3p, hsa-miR-186-5p, hsa-miR-187-5p, hsa-miR-18a-3p, hsa-miR-18a-5p, hsa-miR-1908-3p, hsa-miR-1908-5p, hsa-miR-1909-3p, hsa-miR-190a-3p, hsa-miR-190a-5p, hsa-miR-190b-5p, hsa-miR-191-5p, hsa-miR-1910-3p, hsa-miR-1911-3p, hsa-miR-1912-3p, hsa-miR-1913, hsa-miR-1914-3p, hsa-miR-1914-5p, hsa-miR-1915-3p, hsa-miR-192-5p, hsa-miR-193a-5p, hsa-miR-193b-3p,
hsa-miR-194-3p, hsa-miR-194-5p, hsa-miR-195-5p, hsa-miR-196a-3p, hsa-miR-196a-5p, hsa-miR-197-3p, hsa-miR-197-5p, hsa-miR-198, hsa-miR-199a-5p, hsa-miR-199b-5p, hsa-miR-19a-3p, hsa-miR-19a-5p, hsa-miR-19b-1-5p, hsa-miR-19b-2-5p, hsa-miR-19b-3p, hsa-miR-200a-3p, hsa-miR-200b-3p, hsa-miR-200c-3p, hsa-miR-202-3p, hsa-miR-203a-3p, hsa-miR-204-3p, hsa-miR-204-5p, hsa-miR-2052, hsa-miR-206, hsa-miR-208a-3p,
hsa-miR-208a-5p, hsa-miR-208b-3p, hsa-miR-208b-5p, hsa-miR-20a-5p, hsa-miR-20b-5p, hsa-miR-21-3p, hsa-miR-21-5p, hsa-miR-210-3p, hsa-miR-211-5p, hsa-miR-2113, hsa-miR-2115-5p, hsa-miR-2116-3p, hsa-miR-2116-5p, hsa-miR-2117, hsa-miR-214-3p, hsa-miR-214-5p, hsa-miR-215-3p, hsa-miR-215-5p, hsa-miR-218-1-3p, hsa-miR-218-5p, hsa-miR-219a-1-3p, hsa-miR-219b-3p, hsa-miR-219b-5p, hsa-miR-22-3p, hsa-miR-22-5p,
hsa-miR-221-3p, hsa-miR-222-5p, hsa-miR-223-3p, hsa-miR-223-5p, hsa-miR-2276-3p, hsa-miR-2276-5p, hsa-miR-2278, hsa-miR-2355-3p, hsa-miR-2355-5p, hsa-miR-2392, hsa-miR-23a-3p, hsa-miR-23b-3p, hsa-miR-23c, hsa-miR-24-1-5p, hsa-miR-24-2-5p, hsa-miR-24-3p, hsa-miR-2467-3p, hsa-miR-2467-5p, hsa-miR-25-5p, hsa-miR-2681-3p, hsa-miR-2681-5p, hsa-miR-2682-5p, hsa-miR-26a-5p, hsa-miR-26b-5p, hsa-miR-27a-3p,
hsa-miR-27a-5p, hsa-miR-27b-3p, hsa-miR-28-3p, hsa-miR-28-5p, hsa-miR-296-3p, hsa-miR-297, hsa-miR-298, hsa-miR-29a-3p, hsa-miR-29b-1-5p, hsa-miR-29b-2-5p, hsa-miR-29c-3p, hsa-miR-301a-3p, hsa-miR-301b-3p, hsa-miR-302a-5p, hsa-miR-302c-5p, hsa-miR-302f, hsa-miR-3064-3p, hsa-miR-3065-5p, hsa-miR-3074-5p, hsa-miR-30a-3p, hsa-miR-30a-5p, hsa-miR-30b-3p, hsa-miR-30b-5p, hsa-miR-30c-1-3p, hsa-miR-30c-2-3p,
hsa-miR-30c-5p, hsa-miR-30d-3p, hsa-miR-30d-5p, hsa-miR-30e-3p, hsa-miR-30e-5p, hsa-miR-31-5p, hsa-miR-3116, hsa-miR-3118, hsa-miR-3119, hsa-miR-3120-3p, hsa-miR-3120-5p, hsa-miR-3121-3p, hsa-miR-3121-5p, hsa-miR-3122, hsa-miR-3127-5p, hsa-miR-3130-3p, hsa-miR-3131, hsa-miR-3132, hsa-miR-3133, hsa-miR-3134, hsa-miR-3135a, hsa-miR-3135b, hsa-miR-3136-5p, hsa-miR-3137, hsa-miR-3139,
hsa-miR-3140-5p, hsa-miR-3141, hsa-miR-3143, hsa-miR-3145-3p, hsa-miR-3148, hsa-miR-3150a-3p, hsa-miR-3150b-3p, hsa-miR-3152-5p, hsa-miR-3155a, hsa-miR-3155b, hsa-miR-3157-3p, hsa-miR-3158-5p, hsa-miR-3160-3p, hsa-miR-3163, hsa-miR-3165, hsa-miR-3173-3p, hsa-miR-3173-5p, hsa-miR-3175, hsa-miR-3177-5p, hsa-miR-3178, hsa-miR-3182, hsa-miR-3183, hsa-miR-3184-5p, hsa-miR-3188, hsa-miR-3189-3p,
hsa-miR-3189-5p, hsa-miR-3190-5p, hsa-miR-3191-3p, hsa-miR-3192-5p, hsa-miR-3194-3p, hsa-miR-3194-5p, hsa-miR-3197, hsa-miR-3199, hsa-miR-32-5p, hsa-miR-3202, hsa-miR-320a-3p, hsa-miR-320b, hsa-miR-320c, hsa-miR-320d, hsa-miR-323a-5p, hsa-miR-323b-5p, hsa-miR-324-3p, hsa-miR-324-5p, hsa-miR-328-3p, hsa-miR-329-3p, hsa-miR-331-3p, hsa-miR-335-3p, hsa-miR-335-5p, hsa-miR-338-3p, hsa-miR-339-5p,
hsa-miR-33a-5p, hsa-miR-33b-5p, hsa-miR-340-5p, hsa-miR-342-3p, hsa-miR-342-5p, hsa-miR-346, hsa-miR-34a-5p, hsa-miR-34b-5p, hsa-miR-34c-5p, hsa-miR-3529-3p, hsa-miR-361-3p, hsa-miR-3611, hsa-miR-3612, hsa-miR-3613-3p, hsa-miR-3614-3p, hsa-miR-3616-3p, hsa-miR-3616-5p, hsa-miR-3617-5p, hsa-miR-3619-5p, hsa-miR-362-3p, hsa-miR-362-5p, hsa-miR-3622a-3p, hsa-miR-3622b-3p, hsa-miR-3622b-5p, hsa-miR-363-5p,
hsa-miR-3651, hsa-miR-3652, hsa-miR-3657, hsa-miR-3658, hsa-miR-365a-5p, hsa-miR-365b-5p, hsa-miR-3662, hsa-miR-3664-3p, hsa-miR-3664-5p, hsa-miR-3666, hsa-miR-3667-3p, hsa-miR-3667-5p, hsa-miR-367-5p, hsa-miR-3670, hsa-miR-3672, hsa-miR-3675-5p, hsa-miR-3678-5p, hsa-miR-3679-3p, hsa-miR-3680-3p, hsa-miR-3688-3p, hsa-miR-3689a-3p, hsa-miR-3689b-3p, hsa-miR-3689c, hsa-miR-3689d, hsa-miR-369-3p,
hsa-miR-3690, hsa-miR-3692-3p, hsa-miR-3692-5p, hsa-miR-3714, hsa-miR-371a-5p, hsa-miR-371b-5p, hsa-miR-372-5p, hsa-miR-373-3p, hsa-miR-373-5p, hsa-miR-374a-5p, hsa-miR-374b-5p, hsa-miR-374c-5p, hsa-miR-375-3p, hsa-miR-376a-5p, hsa-miR-377-5p, hsa-miR-378a-5p, hsa-miR-378g, hsa-miR-379-3p, hsa-miR-380-3p, hsa-miR-382-3p, hsa-miR-383-3p, hsa-miR-3908, hsa-miR-3909, hsa-miR-3910, hsa-miR-3912-5p,
hsa-miR-3913-3p, hsa-miR-3913-5p, hsa-miR-3914, hsa-miR-3918, hsa-miR-3919, hsa-miR-3924, hsa-miR-3925-3p, hsa-miR-3926, hsa-miR-3928-5p, hsa-miR-3929, hsa-miR-3936, hsa-miR-3940-5p, hsa-miR-3941, hsa-miR-3942-3p, hsa-miR-3960, hsa-miR-3975, hsa-miR-3976, hsa-miR-410-3p, hsa-miR-410-5p, hsa-miR-411-3p, hsa-miR-412-3p, hsa-miR-421, hsa-miR-423-3p, hsa-miR-423-5p, hsa-miR-424-3p,
hsa-miR-424-5p, hsa-miR-425-3p, hsa-miR-4251, hsa-miR-4255, hsa-miR-4257, hsa-miR-4261, hsa-miR-4262, hsa-miR-4265, hsa-miR-4266, hsa-miR-4267, hsa-miR-4273, hsa-miR-4276, hsa-miR-4282, hsa-miR-4284, hsa-miR-4287, hsa-miR-4288, hsa-miR-429, hsa-miR-4290, hsa-miR-4291, hsa-miR-4292, hsa-miR-4295, hsa-miR-4296, hsa-miR-4300, hsa-miR-4306, hsa-miR-431-5p,
hsa-miR-4310, hsa-miR-4313, hsa-miR-4314, hsa-miR-4315, hsa-miR-4316, hsa-miR-4319, hsa-miR-4320, hsa-miR-4322, hsa-miR-4323, hsa-miR-4324, hsa-miR-4325, hsa-miR-4328, hsa-miR-433-5p, hsa-miR-4330, hsa-miR-4418, hsa-miR-4421, hsa-miR-4423-5p, hsa-miR-4426, hsa-miR-4428, hsa-miR-4429, hsa-miR-4430, hsa-miR-4431, hsa-miR-4432, hsa-miR-4433a-3p, hsa-miR-4435,
hsa-miR-4436a, hsa-miR-4436b-5p, hsa-miR-4439, hsa-miR-4443, hsa-miR-4445-5p, hsa-miR-4446-5p, hsa-miR-4450, hsa-miR-4452, hsa-miR-4457, hsa-miR-4468, hsa-miR-4469, hsa-miR-4474-3p, hsa-miR-4475, hsa-miR-4477b, hsa-miR-4478, hsa-miR-4481, hsa-miR-4482-3p, hsa-miR-4483, hsa-miR-4487, hsa-miR-4488, hsa-miR-4492, hsa-miR-4493, hsa-miR-4495, hsa-miR-4496, hsa-miR-4498,
hsa-miR-449a, hsa-miR-449b-3p, hsa-miR-449b-5p, hsa-miR-449c-5p, hsa-miR-4503, hsa-miR-4507, hsa-miR-4508, hsa-miR-450a-1-3p, hsa-miR-450b-5p, hsa-miR-4510, hsa-miR-4511, hsa-miR-4513, hsa-miR-4518, hsa-miR-451b, hsa-miR-452-3p, hsa-miR-452-5p, hsa-miR-4522, hsa-miR-4524a-3p, hsa-miR-4524b-3p, hsa-miR-4529-5p, hsa-miR-4533, hsa-miR-4534, hsa-miR-4537, hsa-miR-4539, hsa-miR-454-3p,
hsa-miR-455-3p, hsa-miR-455-5p, hsa-miR-4632-3p, hsa-miR-4634, hsa-miR-4635, hsa-miR-4637, hsa-miR-4638-5p, hsa-miR-4639-3p, hsa-miR-4640-3p, hsa-miR-4640-5p, hsa-miR-4643, hsa-miR-4644, hsa-miR-4645-5p, hsa-miR-4646-5p, hsa-miR-4647, hsa-miR-4648, hsa-miR-4649-3p, hsa-miR-4650-3p, hsa-miR-4653-3p, hsa-miR-4654, hsa-miR-4659a-3p, hsa-miR-4659b-3p, hsa-miR-4660, hsa-miR-4661-3p, hsa-miR-4662a-5p,
hsa-miR-4662b, hsa-miR-4664-5p, hsa-miR-4665-3p, hsa-miR-4666a-5p, hsa-miR-4667-3p, hsa-miR-4668-3p, hsa-miR-4668-5p, hsa-miR-4669, hsa-miR-4670-3p, hsa-miR-4671-3p, hsa-miR-4673, hsa-miR-4677-5p, hsa-miR-4680-5p, hsa-miR-4681, hsa-miR-4684-5p, hsa-miR-4685-3p, hsa-miR-4685-5p, hsa-miR-4690-3p, hsa-miR-4691-3p, hsa-miR-4691-5p, hsa-miR-4693-3p, hsa-miR-4695-3p, hsa-miR-4695-5p, hsa-miR-4696, hsa-miR-4697-5p,
hsa-miR-4698, hsa-miR-4700-3p, hsa-miR-4706, hsa-miR-4707-5p, hsa-miR-4708-3p, hsa-miR-4709-5p, hsa-miR-4711-3p, hsa-miR-4711-5p, hsa-miR-4713-5p, hsa-miR-4714-5p, hsa-miR-4715-5p, hsa-miR-4717-3p, hsa-miR-4721, hsa-miR-4722-3p, hsa-miR-4722-5p, hsa-miR-4723-3p, hsa-miR-4724-3p, hsa-miR-4725-5p, hsa-miR-4726-3p, hsa-miR-4726-5p, hsa-miR-4728-5p, hsa-miR-4730, hsa-miR-4733-3p, hsa-miR-4733-5p, hsa-miR-4735-5p,
hsa-miR-4739, hsa-miR-4742-3p, hsa-miR-4743-5p, hsa-miR-4745-5p, hsa-miR-4747-5p, hsa-miR-4749-5p, hsa-miR-4753-3p, hsa-miR-4753-5p, hsa-miR-4755-5p, hsa-miR-4756-3p, hsa-miR-4756-5p, hsa-miR-4758-3p, hsa-miR-4761-5p, hsa-miR-4762-5p, hsa-miR-4764-3p, hsa-miR-4768-3p, hsa-miR-4769-5p, hsa-miR-4772-3p, hsa-miR-4774-3p, hsa-miR-4775, hsa-miR-4777-3p, hsa-miR-4778-3p, hsa-miR-4784, hsa-miR-4786-3p, hsa-miR-4786-5p,
hsa-miR-4789-5p, hsa-miR-4793-3p, hsa-miR-4793-5p, hsa-miR-4797-3p, hsa-miR-4797-5p, hsa-miR-4799-5p, hsa-miR-4802-3p, hsa-miR-483-3p, hsa-miR-484, hsa-miR-485-5p, hsa-miR-486-3p, hsa-miR-486-5p, hsa-miR-490-3p, hsa-miR-490-5p, hsa-miR-491-5p, hsa-miR-493-3p, hsa-miR-493-5p, hsa-miR-494-3p, hsa-miR-494-5p, hsa-miR-495-3p, hsa-miR-497-5p, hsa-miR-498-5p, hsa-miR-499a-3p, hsa-miR-499a-5p, hsa-miR-499b-3p,
hsa-miR-5000-3p, hsa-miR-5000-5p, hsa-miR-5001-3p, hsa-miR-5001-5p, hsa-miR-5003-3p, hsa-miR-5004-5p, hsa-miR-5006-3p, hsa-miR-500a-3p, hsa-miR-500a-5p, hsa-miR-500b-3p, hsa-miR-500b-5p, hsa-miR-5010-3p, hsa-miR-5011-5p, hsa-miR-503-5p, hsa-miR-504-3p, hsa-miR-5047, hsa-miR-505-3p, hsa-miR-506-3p, hsa-miR-507, hsa-miR-508-5p, hsa-miR-5087, hsa-miR-5088-3p, hsa-miR-5089-3p, hsa-miR-509-3-5p, hsa-miR-509-5p,
hsa-miR-5091, hsa-miR-510-3p, hsa-miR-5100, hsa-miR-511-3p, hsa-miR-511-5p, hsa-miR-513a-5p, hsa-miR-513b-3p, hsa-miR-513b-5p, hsa-miR-515-5p, hsa-miR-516b-5p, hsa-miR-5187-3p, hsa-miR-518a-5p, hsa-miR-5192, hsa-miR-5193, hsa-miR-5194, hsa-miR-5196-3p, hsa-miR-5196-5p, hsa-miR-5197-5p, hsa-miR-519a-3p, hsa-miR-519b-3p, hsa-miR-519c-3p, hsa-miR-519d-3p, hsa-miR-519e-5p, hsa-miR-520a-5p, hsa-miR-520f-5p,
hsa-miR-520g-3p, hsa-miR-520h, hsa-miR-524-3p, hsa-miR-525-3p, hsa-miR-525-5p, hsa-miR-526b-3p, hsa-miR-526b-5p, hsa-miR-527, hsa-miR-532-3p, hsa-miR-543, hsa-miR-544a, hsa-miR-544b, hsa-miR-545-3p, hsa-miR-545-5p, hsa-miR-548aa, hsa-miR-548ag, hsa-miR-548ai, hsa-miR-548ap-3p, hsa-miR-548as-3p, hsa-miR-548at-3p, hsa-miR-548av-3p, hsa-miR-548ay-3p, hsa-miR-548az-5p, hsa-miR-548ba, hsa-miR-548c-3p,
hsa-miR-548g-3p, hsa-miR-548m, hsa-miR-548q, hsa-miR-548s, hsa-miR-548t-3p, hsa-miR-548t-5p, hsa-miR-548u, hsa-miR-550b-3p, hsa-miR-552-5p, hsa-miR-553, hsa-miR-556-5p, hsa-miR-557, hsa-miR-5571-5p, hsa-miR-558, hsa-miR-5580-3p, hsa-miR-5580-5p, hsa-miR-5587-3p, hsa-miR-5590-3p, hsa-miR-5591-5p, hsa-miR-561-5p, hsa-miR-564, hsa-miR-567, hsa-miR-5680, hsa-miR-5681a, hsa-miR-5683,
hsa-miR-5685, hsa-miR-5688, hsa-miR-5692a, hsa-miR-5692b, hsa-miR-5692c, hsa-miR-5693, hsa-miR-5698, hsa-miR-5699-3p, hsa-miR-5699-5p, hsa-miR-570-3p, hsa-miR-570-5p, hsa-miR-5700, hsa-miR-5702, hsa-miR-5707, hsa-miR-571, hsa-miR-573, hsa-miR-574-5p, hsa-miR-576-3p, hsa-miR-576-5p, hsa-miR-577, hsa-miR-578, hsa-miR-579-3p, hsa-miR-581, hsa-miR-586, hsa-miR-589-3p,
hsa-miR-589-5p, hsa-miR-590-3p, hsa-miR-593-3p, hsa-miR-603, hsa-miR-6071, hsa-miR-6077, hsa-miR-6078, hsa-miR-6079, hsa-miR-6081, hsa-miR-6082, hsa-miR-6083, hsa-miR-6084, hsa-miR-6086, hsa-miR-6089, hsa-miR-6090, hsa-miR-611, hsa-miR-6124, hsa-miR-6125, hsa-miR-6127, hsa-miR-6129, hsa-miR-613, hsa-miR-6130, hsa-miR-6131, hsa-miR-6132, hsa-miR-6133,
hsa-miR-6134, hsa-miR-615-3p, hsa-miR-615-5p, hsa-miR-616-5p, hsa-miR-6165, hsa-miR-619-5p, hsa-miR-623, hsa-miR-632, hsa-miR-633, hsa-miR-634, hsa-miR-641, hsa-miR-642a-5p, hsa-miR-646, hsa-miR-647, hsa-miR-6499-3p, hsa-miR-6499-5p, hsa-miR-650, hsa-miR-6501-3p, hsa-miR-6501-5p, hsa-miR-6502-5p, hsa-miR-6506-5p, hsa-miR-6507-5p, hsa-miR-6508-3p, hsa-miR-6509-3p, hsa-miR-651-3p,
hsa-miR-6510-3p, hsa-miR-6511a-3p, hsa-miR-6511a-5p, hsa-miR-6511b-3p, hsa-miR-6512-3p, hsa-miR-6513-5p, hsa-miR-6516-5p, hsa-miR-654-3p, hsa-miR-655-3p, hsa-miR-658, hsa-miR-660-3p, hsa-miR-660-5p, hsa-miR-663a, hsa-miR-664b-3p, hsa-miR-665, hsa-miR-670-3p, hsa-miR-670-5p, hsa-miR-671-5p, hsa-miR-6715b-3p, hsa-miR-6716-5p, hsa-miR-6720-5p, hsa-miR-6721-5p, hsa-miR-6722-3p, hsa-miR-6726-5p, hsa-miR-6727-3p,
hsa-miR-6730-5p, hsa-miR-6731-5p, hsa-miR-6732-3p, hsa-miR-6732-5p, hsa-miR-6733-3p, hsa-miR-6734-5p, hsa-miR-6736-3p, hsa-miR-6738-3p, hsa-miR-6738-5p, hsa-miR-6739-3p, hsa-miR-6740-3p, hsa-miR-6740-5p, hsa-miR-6741-3p, hsa-miR-6743-3p, hsa-miR-6745, hsa-miR-6747-3p, hsa-miR-6748-3p, hsa-miR-6748-5p, hsa-miR-6749-3p, hsa-miR-6750-3p, hsa-miR-6752-3p, hsa-miR-6752-5p, hsa-miR-6753-5p, hsa-miR-6754-3p, hsa-miR-6755-5p,
hsa-miR-6756-5p, hsa-miR-6758-5p, hsa-miR-6759-5p, hsa-miR-676-3p, hsa-miR-6760-5p, hsa-miR-6762-5p, hsa-miR-6763-3p, hsa-miR-6763-5p, hsa-miR-6764-5p, hsa-miR-6765-3p, hsa-miR-6765-5p, hsa-miR-6766-5p, hsa-miR-6768-3p, hsa-miR-6769a-5p, hsa-miR-6769b-3p, hsa-miR-6769b-5p, hsa-miR-6770-3p, hsa-miR-6770-5p, hsa-miR-6771-3p, hsa-miR-6771-5p, hsa-miR-6773-3p, hsa-miR-6774-3p, hsa-miR-6775-3p, hsa-miR-6777-5p, hsa-miR-6778-3p,
hsa-miR-6778-5p, hsa-miR-6779-3p, hsa-miR-6779-5p, hsa-miR-6780a-5p, hsa-miR-6781-5p, hsa-miR-6782-5p, hsa-miR-6783-5p, hsa-miR-6784-5p, hsa-miR-6785-3p, hsa-miR-6785-5p, hsa-miR-6786-3p, hsa-miR-6787-3p, hsa-miR-6787-5p, hsa-miR-6788-5p, hsa-miR-6789-3p, hsa-miR-6791-3p, hsa-miR-6791-5p, hsa-miR-6792-3p, hsa-miR-6793-3p, hsa-miR-6794-3p, hsa-miR-6796-3p, hsa-miR-6796-5p, hsa-miR-6797-5p, hsa-miR-6798-5p, hsa-miR-6799-3p,
hsa-miR-6799-5p, hsa-miR-6800-3p, hsa-miR-6801-5p, hsa-miR-6804-3p, hsa-miR-6804-5p, hsa-miR-6806-3p, hsa-miR-6807-5p, hsa-miR-6808-5p, hsa-miR-6809-3p, hsa-miR-6809-5p, hsa-miR-6814-5p, hsa-miR-6817-3p, hsa-miR-6818-3p, hsa-miR-6818-5p, hsa-miR-6820-5p, hsa-miR-6821-3p, hsa-miR-6823-5p, hsa-miR-6825-5p, hsa-miR-6827-5p, hsa-miR-6828-3p, hsa-miR-6828-5p, hsa-miR-6829-3p, hsa-miR-6830-5p, hsa-miR-6832-3p, hsa-miR-6834-3p,
hsa-miR-6834-5p, hsa-miR-6836-3p, hsa-miR-6836-5p, hsa-miR-6837-3p, hsa-miR-6837-5p, hsa-miR-6838-5p, hsa-miR-6839-3p, hsa-miR-6840-3p, hsa-miR-6840-5p, hsa-miR-6842-3p, hsa-miR-6842-5p, hsa-miR-6845-3p, hsa-miR-6845-5p, hsa-miR-6846-3p, hsa-miR-6846-5p, hsa-miR-6848-5p, hsa-miR-6849-3p, hsa-miR-6851-3p, hsa-miR-6851-5p, hsa-miR-6852-3p, hsa-miR-6853-5p, hsa-miR-6855-3p, hsa-miR-6856-3p, hsa-miR-6856-5p, hsa-miR-6857-3p,
hsa-miR-6858-3p, hsa-miR-6861-3p, hsa-miR-6864-3p, hsa-miR-6865-3p, hsa-miR-6867-5p, hsa-miR-6873-3p, hsa-miR-6873-5p, hsa-miR-6875-3p, hsa-miR-6877-5p, hsa-miR-6879-3p, hsa-miR-6880-5p, hsa-miR-6883-5p, hsa-miR-6884-5p, hsa-miR-6886-3p, hsa-miR-6888-3p, hsa-miR-6888-5p, hsa-miR-6889-5p, hsa-miR-6890-3p, hsa-miR-6891-5p, hsa-miR-6892-3p, hsa-miR-6893-5p, hsa-miR-6895-3p, hsa-miR-7-1-3p, hsa-miR-7-2-3p, hsa-miR-7-5p,
hsa-miR-708-5p, hsa-miR-7106-3p, hsa-miR-7106-5p, hsa-miR-7107-5p, hsa-miR-7110-3p, hsa-miR-7110-5p, hsa-miR-7112-3p, hsa-miR-7113-5p, hsa-miR-7114-3p, hsa-miR-7151-5p, hsa-miR-7152-5p, hsa-miR-7153-3p, hsa-miR-7153-5p, hsa-miR-7154-3p, hsa-miR-7156-5p, hsa-miR-7157-5p, hsa-miR-7158-5p, hsa-miR-7159-3p, hsa-miR-7160-5p, hsa-miR-7161-3p, hsa-miR-7161-5p, hsa-miR-7162-3p, hsa-miR-744-3p, hsa-miR-744-5p, hsa-miR-758-5p,
hsa-miR-760, hsa-miR-761, hsa-miR-762, hsa-miR-764, hsa-miR-765, hsa-miR-766-3p, hsa-miR-767-3p, hsa-miR-769-3p, hsa-miR-769-5p, hsa-miR-770-5p, hsa-miR-7706, hsa-miR-7845-5p, hsa-miR-7847-3p, hsa-miR-7851-3p, hsa-miR-7977, hsa-miR-7978, hsa-miR-8052, hsa-miR-8057, hsa-miR-8063, hsa-miR-8065, hsa-miR-8072, hsa-miR-8074, hsa-miR-8082, hsa-miR-8085, hsa-miR-8087,
hsa-miR-8485, hsa-miR-873-5p, hsa-miR-874-3p, hsa-miR-877-3p, hsa-miR-887-5p, hsa-miR-889-3p, hsa-miR-891a-3p, hsa-miR-892a, hsa-miR-892c-5p, hsa-miR-9-5p, hsa-miR-920, hsa-miR-92a-2-5p, hsa-miR-92a-3p, hsa-miR-92b-3p, hsa-miR-92b-5p, hsa-miR-93-3p, hsa-miR-93-5p, hsa-miR-938, hsa-miR-939-3p, hsa-miR-939-5p, hsa-miR-940, hsa-miR-942-3p, hsa-miR-943, hsa-miR-9500, hsa-miR-96-5p,
hsa-miR-98-5p
